Transcription factor: AT5G02460 (part 1 of 6)
Species: Arabidopsis thaliana
Database: AGRIS AtRegNet

DAP-seq targets, PMID 27203113 (16840):
3BETAHSD/D1, 3BETAHSD/D2, 3xHMG-box1, 4CL1, 4CL2, 4CL3, 4CL5, 4CL8, 5-FCL, 5PTASE11, A/N-InvA, A/N-InvB, A/N-InvC, A/N-InvD, AAC1, AACT1, AAE12, AAE13, AAE15, AAE16, AAE17, AAE18, AAE2, AAE3, AAP1,
AAP3, AAP4, AAP5, AAP7, AAPT1, AAPT2, AAR3, AARE, AAS, AAT1, AATP1, ABA2, ABA4, ABAP1, ABC1, ABC4, ABCA1, ABCA11, ABCA3, ABCA4, ABCA7, ABCA9, ABCB1, ABCB11, ABCB12,
ABCB13, ABCB15, ABCB19, ABCB2, ABCB22, ABCB24, ABCB25, ABCB27, ABCB28, ABCB3, ABCB4, ABCB6, ABCB9, ABCC1, ABCC10, ABCC11, ABCC12, ABCC13, ABCC14, ABCC2, ABCC3, ABCC4, ABCC5, ABCC8, ABCD1,
ABCD2, ABCF1, ABCG1, ABCG10, ABCG11, ABCG12, ABCG14, ABCG15, ABCG16, ABCG18, ABCG2, ABCG21, ABCG22, ABCG23, ABCG24, ABCG25, ABCG28, ABCG29, ABCG3, ABCG34, ABCG38, ABCG39, ABCG4, ABCG40, ABCG41,
ABCG5, ABCG6, ABCG8, ABCG9, ABCI10, ABCI11, ABCI14, ABCI16, ABCI20, ABCI8, ABCI9, ABF1, ABF4, ABI1, ABI2, ABI3, ABI5, ABIL2, ABIL4, ABO1, ABO3, ABO5, ABP1, ABR1, ABS2,
ACA1, ACA10, ACA11, ACA2, ACA3, ACA4, ACA8, ACA9, ACBP1, ACBP2, ACBP3, ACBP5, ACC1, ACD2, ACD32.1, ACD5, ACD6, ACDO1, ACHT3, ACHT4, ACHT5, ACI1, ACL, ACL5, ACLA-1,
ACLB-1, ACO2, ACO3, ACP2, ACP5, ACR1, ACR10, ACR11, ACR3, ACR4, ACR5, ACR7, ACR8, ACR9, ACS, ACS10, ACS2, ACS5, ACS6, ACS7, ACS8, ACS9, ACT1, ACT11, ACT7,
ACT8, ACT9, ACX5, ACYB-2, ADA2A, ADA2B, ADAP, ADC2, ADF1, ADF10, ADF4, ADF5, ADF6, ADF7, ADG1, ADK1, ADK2, ADNT1, ADR1, ADR1-L2, ADS1, ADS2, ADSS, ADT1, ADT2,
ADT4, AE7, AER, AFB3, AFB4, AFB5, AFH1, AFH14, AFO, AFP1, AFP2, AFP3, AFR, AG, AGAL1, AGAL2, AGB1, AGC1.7, AGC2-1, AGD1, AGD13, AGD2, AGD4, AGD5, AGD6,
AGD9, AGF1, AGF2, AGG2, AGG3, AGK2, AGL103, AGL104, AGL12, AGL13, AGL15, AGL16, AGL17, AGL18, AGL20, AGL21, AGL23, AGL24, AGL28, AGL30, AGL33, AGL34, AGL36, AGL38, AGL39,
AGL41, AGL42, AGL44, AGL46, AGL48, AGL49, AGL52, AGL55, AGL56, AGL57, AGL6, AGL61, AGL62, AGL65, AGL66, AGL71, AGL72, AGL78, AGL79, AGL8, AGL80, AGL81, AGL82, AGL83, AGL86,
AGL87, AGL90, AGL95, AGL97, AGL98, AGO1, AGO10, AGO2, AGO3, AGO4, AGO5, AGO6, AGO7, AGO9, AGP1, AGP10, AGP12, AGP14, AGP15, AGP18, AGP2, AGP20, AGP21, AGP24, AGP25,
AGP26, AGP27, AGP31, AGP41, AGP5, AGP7, AGP9, AGT3, AGY1, AHBP-1B, AHG1, AHL1, AHL18, AHL19, AHL22, AHP1, AHP3, AHP4, AIF1, AIG1, AIG2, AIG2L, AIL5, AIL6, AIL7,
AIM1, AIP2, AIR1, AIR3, AIR9, AIRP1, AIRP2, AK-HSDH II, AKINBETA1, AKR4C8, AL1, AL2, AL3, AL4, AL5, AL6, AL7, ALA1, ALA3, AlaAT1, ALAAT2, ALB3, ALD1, ALDH10A8, ALDH10A9,
ALDH11A3, ALDH2B4, ALDH2B7, ALDH2C4, ALDH3F1, ALDH3H1, ALDH6B2, ALDH7B4, ALE1, ALE2, ALG10, ALG3, ALL1, ALMT12, ALMT6, ALMT9, ALN, ALP, ALPHA DOX2, alpha-ADR, ALPHA-SNAP1, ALPHA-SNAP2, ALPHA-VPE, ALY1, ALY2,
ALY3, AMS, AMSH1, AMSH3, AMT1;2, AMT1;3, AMT2, AMY1, AMY2, AMY3, AN3, ANAC026, ANAC087, ANK, ANL2, ANN6, ANNAT1, ANNAT2, ANNAT3, ANNAT4, ANNAT7, ANT, ANT1, ANTR2, ANX1,
ANX2, AO, AO1, AOAT2, AOC2, AOC3, AOC4, AOP2, AOP3, AOR, AOS, AOX1A, AOX1D, AP1, AP2, AP3, AP4.3A, APA1, APC10, APC11, APC2, APC3, APC4, APC8, APD1,
APD2, APEM9, APG7, APG8A, APG9, APK, APK1A, APK2A, APK2B, APK3, APL, APL3, APL4, APM1, APO1, APO4, APR1, APRL6, APRL7, APRR2, APRR6, APRR8, APS1, APS2, APS3,
APT1, APT2, APT3, APT4, APT5, APX2, APX3, APY2, AR401, AR791, ARA-2, ARA1, ARA12, ARA4, ARA6, ARAB-1, ARABIDILLO-1, ARABIDILLO-2, ARAC5, ARAC9, ARAD1, ARASP, ARC5, ARCK1, ARD3,
AREB3, ARF1, ARF10, ARF11, ARF12, ARF13, ARF16, ARF17, ARF18, ARF19, ARF2, ARF20, ARF23, ARF3, ARF4, ARF6, ARF9, ARFA1B, ARFB1A, ARFB1C, ARG1, ARGAH1, ARGOS, ARI1, ARI10,
ARI12, ARI13, ARI14, ARI15, ARI16, ARI2, ARI3, ARI4, ARI5, ARI6, ARI8, ARI9, ARIA, ARK3, ARL, ARL2, ARLA1A, ARLA1B, ARLA1C, ARO1, ARO2, ARO3, ARO4, ARP1, ARP4,
ARP4A, ARPC1A, ARPC4, ARR11, ARR15, ARR3, ARR4, ARR6, ARR7, ARR9, ArRABA1h, ARV1, ARV2, AS1, AS2, ASA1, ASB1, ASD2, ASE1, ASF1B, ASG1, ASG4, ASG5, ASG8, ASHH1,
ASL1, ASL15, ASL5, ASL9, ASML2, ASN3, ASP1, ASP2, ASP3, ASP4, ASPG1, ASPGB1, AST56, AST91, ASY2, ASY3, AT-HF, AT-HSFA7B, AT-HSFB2B, AT-IE, AT-P4H-1, At17.1, AT1G01073, AT1G01080, AT1G01115,
AT1G01130, AT1G01180, AT1G01225, AT1G01240, AT1G01250, AT1G01260, AT1G01270, AT1G01300, AT1G01305, AT1G01320, AT1G01350, AT1G01390, AT1G01450, AT1G01490, AT1G01500, AT1G01540, AT1G01570, AT1G01630, AT1G01660, AT1G01830, AT1G01840, AT1G01880, AT1G01930, AT1G02020, AT1G02030,
AT1G02070, AT1G02080, AT1G02110, AT1G02180, AT1G02210, AT1G02228, AT1G02260, AT1G02290, AT1G02360, AT1G02370, AT1G02380, AT1G02391, AT1G02460, AT1G02470, AT1G02490, AT1G02600, AT1G02610, AT1G02620, AT1G02630, AT1G02650, AT1G02660, AT1G02681, AT1G02700, AT1G02710, AT1G02750,
AT1G02770, AT1G02810, AT1G02890, AT1G02960, AT1G02990, AT1G03020, AT1G03040, AT1G03070, AT1G03180, AT1G03210, AT1G03220, AT1G03260, AT1G03280, AT1G03320, AT1G03340, AT1G03350, AT1G03365, AT1G03370, AT1G03440, AT1G03457, AT1G03520, AT1G03590, AT1G03660, AT1G03687, AT1G03720,
AT1G03730, AT1G03820, AT1G03830, AT1G03920, AT1G03982, AT1G04000, AT1G04030, AT1G04040, AT1G04140, AT1G04171, AT1G04210, AT1G04290, AT1G04300, AT1G04320, AT1G04330, AT1G04340, AT1G04360, AT1G04380, AT1G04390, AT1G04425, AT1G04430, AT1G04445, AT1G04480, AT1G04500, AT1G04501,
AT1G04555, AT1G04560, AT1G04570, AT1G04645, AT1G04670, AT1G04680, AT1G04684, AT1G04720, AT1G04778, AT1G04790, AT1G04800, AT1G04840, AT1G04880, AT1G04900, AT1G04985, AT1G04990, AT1G05020, AT1G05060, AT1G05070, AT1G05120, AT1G05140, AT1G05150, AT1G05170, AT1G05205, AT1G05220,
AT1G05240, AT1G05270, AT1G05280, AT1G05290, AT1G05291, AT1G05310, AT1G05320, AT1G05330, AT1G05370, AT1G05380, AT1G05430, AT1G05450, AT1G05520, AT1G05540, AT1G05550, AT1G05577, AT1G05640, AT1G05650, AT1G05675, AT1G05710, AT1G05730, AT1G05740, AT1G05785, AT1G05805, AT1G05835,
AT1G05894, AT1G05910, AT1G05920, AT1G05950, AT1G05960, AT1G06020, AT1G06060, AT1G06070, AT1G06090, AT1G06100, AT1G06137, AT1G06148, AT1G06149, AT1G06170, AT1G06200, AT1G06330, AT1G06340, AT1G06360, AT1G06420, AT1G06450, AT1G06470, AT1G06475, AT1G06500, AT1G06515, AT1G06550,
AT1G06580, AT1G06590, AT1G06650, AT1G06690, AT1G06700, AT1G06710, AT1G06720, AT1G06730, AT1G06810, AT1G06840, AT1G06880, AT1G06890, AT1G06930, AT1G06960, AT1G07030, AT1G07070, AT1G07100, AT1G07128, AT1G07135, AT1G07170, AT1G07175, AT1G07190, AT1G07200, AT1G07210, AT1G07220,
AT1G07280, AT1G07300, AT1G07380, AT1G07440, AT1G07473, AT1G07480, AT1G07520, AT1G07550, AT1G07560, AT1G07650, AT1G07660, AT1G07690, AT1G07710, AT1G07747, AT1G07750, AT1G07760, AT1G07840, AT1G07850, AT1G07870, AT1G07901, AT1G07985, AT1G07990, AT1G08035, AT1G08050, AT1G08125,
AT1G08160, AT1G08165, AT1G08270, AT1G08310, AT1G08315, AT1G08350, AT1G08410, AT1G08440, AT1G08590, AT1G08610, AT1G08710, AT1G08760, AT1G08800, AT1G08890, AT1G08910, AT1G08940, AT1G09010, AT1G09026, AT1G09040, AT1G09050, AT1G09060, AT1G09110, AT1G09130, AT1G09160, AT1G09170,
AT1G09195, AT1G09200, AT1G09250, AT1G09260, AT1G09280, AT1G09290, AT1G09320, AT1G09400, AT1G09410, AT1G09440, AT1G09460, AT1G09470, AT1G09500, AT1G09510, AT1G09520, AT1G09550, AT1G09575, AT1G09580, AT1G09625, AT1G09645, AT1G09660, AT1G09665, AT1G09730, AT1G09812, AT1G09820,
AT1G09880, AT1G09910, AT1G09920, AT1G09932, AT1G09980, AT1G10020, AT1G10040, AT1G10090, AT1G10095, AT1G10120, AT1G10220, AT1G10260, AT1G10300, AT1G10385, AT1G10410, AT1G10417, AT1G10455, AT1G10530, AT1G10585, AT1G10610, AT1G10640, AT1G10650, AT1G10652, AT1G10657, AT1G10660,
AT1G10682, AT1G10690, AT1G10717, AT1G10740, AT1G10745, AT1G10747, AT1G10750, AT1G10780, AT1G10790, AT1G10820, AT1G10850, AT1G10865, AT1G10890, AT1G10900, AT1G11030, AT1G11050, AT1G11060, AT1G11070, AT1G11090, AT1G11112, AT1G11120, AT1G11125, AT1G11160, AT1G11170, AT1G11175,
AT1G11185, AT1G11210, AT1G11220, AT1G11230, AT1G11362, AT1G11370, AT1G11380, AT1G11572, AT1G11620, AT1G11655, AT1G11660, AT1G11670, AT1G11690, AT1G11700, AT1G11710, AT1G11730, AT1G11740, AT1G11820, AT1G11860, AT1G11915, AT1G11925, AT1G11930, AT1G11940, AT1G11950, AT1G11960,
AT1G11990, AT1G12000, AT1G12015, AT1G12050, AT1G12070, AT1G12080, AT1G12100, AT1G12120, AT1G12180, AT1G12190, AT1G12230, AT1G12250, AT1G12320, AT1G12330, AT1G12380, AT1G12423, AT1G12440, AT1G12450, AT1G12490, AT1G12500, AT1G12510, AT1G12540, AT1G12600, AT1G12620, AT1G12630,
AT1G12650, AT1G12672, AT1G12720, AT1G12730, AT1G12790, AT1G12805, AT1G12830, AT1G12930, AT1G12938, AT1G12960, AT1G12990, AT1G13000, AT1G13160, AT1G13195, AT1G13200, AT1G13230, AT1G13240, AT1G13310, AT1G13360, AT1G13370, AT1G13380, AT1G13390, AT1G13410, AT1G13460, AT1G13470,
AT1G13485, AT1G13520, AT1G13550, AT1G13570, AT1G13605, AT1G13607, AT1G13630, AT1G13635, AT1G13640, AT1G13670, AT1G13680, AT1G13720, AT1G13760, AT1G13820, AT1G13830, AT1G13920, AT1G13930, AT1G13940, AT1G13970, AT1G14010, AT1G14040, AT1G14048, AT1G14090, AT1G14130, AT1G14180,
AT1G14205, AT1G14250, AT1G14260, AT1G14330, AT1G14340, AT1G14345, AT1G14450, AT1G14455, AT1G14460, AT1G14480, AT1G14518, AT1G14570, AT1G14580, AT1G14590, AT1G14600, AT1G14630, AT1G14640, AT1G14650, AT1G14686, AT1G14688, AT1G14710, AT1G14730, AT1G14755, AT1G14770, AT1G14820,
AT1G14910, AT1G14930, AT1G14970, AT1G14990, AT1G15015, AT1G15030, AT1G15045, AT1G15090, AT1G15130, AT1G15165, AT1G15190, AT1G15230, AT1G15270, AT1G15290, AT1G15320, AT1G15330, AT1G15350, AT1G15370, AT1G15410, AT1G15430, AT1G15450, AT1G15490, AT1G15560, AT1G15650, AT1G15670,
AT1G15740, AT1G15757, AT1G15760, AT1G15772, AT1G15790, AT1G15840, AT1G15860, AT1G15920, AT1G15970, AT1G16000, AT1G16022, AT1G16040, AT1G16220, AT1G16310, AT1G16445, AT1G16500, AT1G16510, AT1G16520, AT1G16550, AT1G16570, AT1G16630, AT1G16640, AT1G16660, AT1G16670, AT1G16680,
AT1G16750, AT1G16760, AT1G16770, AT1G16790, AT1G16825, AT1G16840, AT1G16940, AT1G16950, AT1G16960, AT1G17080, AT1G17090, AT1G17145, AT1G17200, AT1G17285, AT1G17300, AT1G17340, AT1G17345, AT1G17360, AT1G17390, AT1G17410, AT1G17430, AT1G17495, AT1G17500, AT1G17510, AT1G17600,
AT1G17610, AT1G17640, AT1G17665, AT1G17680, AT1G17744, AT1G17780, AT1G17830, AT1G17910, AT1G17930, AT1G17940, AT1G18000, AT1G18030, AT1G18070, AT1G18090, AT1G18130, AT1G18210, AT1G18265, AT1G18270, AT1G18290, AT1G18340, AT1G18382, AT1G18410, AT1G18440, AT1G18460, AT1G18470,
AT1G18610, AT1G18660, AT1G18680, AT1G18700, AT1G18720, AT1G18740, AT1G18770, AT1G18780, AT1G18810, AT1G18850, AT1G18871, AT1G18900, AT1G18950, AT1G18960, AT1G18990, AT1G19000, AT1G19010, AT1G19025, AT1G19040, AT1G19110, AT1G19115, AT1G19160, AT1G19230, AT1G19320, AT1G19330,
AT1G19340, AT1G19370, AT1G19420, AT1G19430, AT1G19470, AT1G19480, AT1G19490, AT1G19500, AT1G19530, AT1G19540, AT1G19560, AT1G19600, AT1G19620, AT1G19690, AT1G19810, AT1G19830, AT1G19835, AT1G19840, AT1G19860, AT1G19880, AT1G19980, AT1G19990, AT1G20015, AT1G20030, AT1G20070,
AT1G20100, AT1G20120, AT1G20132, AT1G20135, AT1G20180, AT1G20220, AT1G20240, AT1G20300, AT1G20360, AT1G20370, AT1G20380, AT1G20390, AT1G20400, AT1G20405, AT1G20470, AT1G20500, AT1G20530, AT1G20540, AT1G20550, AT1G20640, AT1G20670, AT1G20680, AT1G20690, AT1G20720, AT1G20735,
AT1G20760, AT1G20795, AT1G20800, AT1G20820, AT1G20823, AT1G20875, AT1G20890, AT1G20910, AT1G20925, AT1G20940, AT1G20967, AT1G20970, AT1G20990, AT1G21000, AT1G21010, AT1G21050, AT1G21060, AT1G21065, AT1G21070, AT1G21090, AT1G21140, AT1G21160, AT1G21200, AT1G21300, AT1G21320,
AT1G21326, AT1G21327, AT1G21340, AT1G21350, AT1G21380, AT1G21400, AT1G21440, AT1G21475, AT1G21490, AT1G21500, AT1G21510, AT1G21520, AT1G21525, AT1G21528, AT1G21530, AT1G21560, AT1G21651, AT1G21660, AT1G21670, AT1G21730, AT1G21738, AT1G21780, AT1G21800, AT1G21810, AT1G21830,
AT1G21835, AT1G21920, AT1G21945, AT1G21960, AT1G21973, AT1G21975, AT1G21990, AT1G22010, AT1G22030, AT1G22040, AT1G22060, AT1G22065, AT1G22067, AT1G22080, AT1G22100, AT1G22110, AT1G22140, AT1G22160, AT1G22170, AT1G22180, AT1G22190, AT1G22230, AT1G22250, AT1G22290, AT1G22330,
AT1G22410, AT1G22420, AT1G22440, AT1G22460, AT1G22480, AT1G22490, AT1G22550, AT1G22560, AT1G22570, AT1G22600, AT1G22610, AT1G22630, AT1G22700, AT1G22720, AT1G22730, AT1G22767, AT1G22790, AT1G22810, AT1G22882, AT1G22885, AT1G22930, AT1G22950, AT1G22970, AT1G22980, AT1G23000,
AT1G23030, AT1G23040, AT1G23050, AT1G23070, AT1G23074, AT1G23100, AT1G23130, AT1G23149, AT1G23150, AT1G23170, AT1G23180, AT1G23200, AT1G23201, AT1G23205, AT1G23230, AT1G23240, AT1G23250, AT1G23270, AT1G23330, AT1G23340, AT1G23350, AT1G23390, AT1G23440, AT1G23450, AT1G23500,
AT1G23510, AT1G23530, AT1G23560, AT1G23620, AT1G23700, AT1G23710, AT1G23720, AT1G23910, AT1G23920, AT1G23940, AT1G23980, AT1G24000, AT1G24010, AT1G24030, AT1G24060, AT1G24068, AT1G24130, AT1G24140, AT1G24145, AT1G24148, AT1G24160, AT1G24210, AT1G24212, AT1G24256, AT1G24265,
AT1G24300, AT1G24320, AT1G24350, AT1G24388, AT1G24420, AT1G24440, AT1G24485, AT1G24530, AT1G24570, AT1G24575, AT1G24577, AT1G24580, AT1G24600, AT1G24640, AT1G24650, AT1G24735, AT1G24792, AT1G25230, AT1G25240, AT1G25260, AT1G25300, AT1G25320, AT1G25370, AT1G25390, AT1G25400,
AT1G25422, AT1G25472, AT1G25500, AT1G25530, AT1G25550, AT1G25570, AT1G26130, AT1G26160, AT1G26170, AT1G26190, AT1G26200, AT1G26235, AT1G26240, AT1G26270, AT1G26290, AT1G26330, AT1G26450, AT1G26470, AT1G26540, AT1G26550, AT1G26558, AT1G26590, AT1G26610, AT1G26620, AT1G26680,
AT1G26690, AT1G26710, AT1G26720, AT1G26730, AT1G26761, AT1G26762, AT1G26773, AT1G26790, AT1G26796, AT1G26798, AT1G26799, AT1G26800, AT1G26850, AT1G26860, AT1G26911, AT1G26916, AT1G26921, AT1G26930, AT1G26940, AT1G26950, AT1G26970, AT1G26976, AT1G26990, AT1G27008, AT1G27020,
AT1G27040, AT1G27050, AT1G27100, AT1G27110, AT1G27120, AT1G27135, AT1G27160, AT1G27170, AT1G27180, AT1G27190, AT1G27200, AT1G27210, AT1G27220, AT1G27240, AT1G27250, AT1G27290, AT1G27300, AT1G27385, AT1G27420, AT1G27430, AT1G27461, AT1G27530, AT1G27540, AT1G27560, AT1G27565,
AT1G27570, AT1G27580, AT1G27595, AT1G27620, AT1G27640, AT1G27660, AT1G27670, AT1G27690, AT1G27700, AT1G27710, AT1G27750, AT1G27752, AT1G27850, AT1G27860, AT1G27890, AT1G27900, AT1G27921, AT1G28000, AT1G28002, AT1G28007, AT1G28020, AT1G28070, AT1G28080, AT1G28090, AT1G28100,
AT1G28120, AT1G28135, AT1G28160, AT1G28180, AT1G28190, AT1G28280, AT1G28304, AT1G28305, AT1G28306, AT1G28310, AT1G28323, AT1G28327, AT1G28350, AT1G28390, AT1G28395, AT1G28400, AT1G28447, AT1G28510, AT1G28570, AT1G28580, AT1G28591, AT1G28630, AT1G28640, AT1G28730, AT1G28800,
AT1G28920, AT1G28930, AT1G29000, AT1G29010, AT1G29025, AT1G29030, AT1G29041, AT1G29060, AT1G29080, AT1G29090, AT1G29100, AT1G29160, AT1G29190, AT1G29195, AT1G29270, AT1G29290, AT1G29310, AT1G29320, AT1G29380, AT1G29470, AT1G29520, AT1G29530, AT1G29540, AT1G29550, AT1G29560,
AT1G29640, AT1G29650, AT1G29660, AT1G29670, AT1G29700, AT1G29715, AT1G29730, AT1G29740, AT1G29780, AT1G29785, AT1G29820, AT1G29840, AT1G29850, AT1G29950, AT1G29965, AT1G29980, AT1G30016, AT1G30030, AT1G30050, AT1G30060, AT1G30070, AT1G30080, AT1G30090, AT1G30160, AT1G30190,
AT1G30200, AT1G30240, AT1G30250, AT1G30260, AT1G30280, AT1G30282, AT1G30310, AT1G30320, AT1G30340, AT1G30350, AT1G30430, AT1G30440, AT1G30470, AT1G30473, AT1G30540, AT1G30550, AT1G30600, AT1G30660, AT1G30690, AT1G30710, AT1G30740, AT1G30757, AT1G30760, AT1G30780, AT1G30820,
AT1G30830, AT1G30845, AT1G30860, AT1G30870, AT1G30910, AT1G30920, AT1G30925, AT1G30930, AT1G30945, AT1G30990, AT1G31030, AT1G31040, AT1G31050, AT1G31072, AT1G31090, AT1G31100, AT1G31163, AT1G31175, AT1G31210, AT1G31220, AT1G31250, AT1G31258, AT1G31270, AT1G31274, AT1G31300,
AT1G31310, AT1G31319, AT1G31355, AT1G31370, AT1G31380, AT1G31430, AT1G31440, AT1G31460, AT1G31485, AT1G31490, AT1G31520, AT1G31530, AT1G31540, AT1G31660, AT1G31670, AT1G31690, AT1G31710, AT1G31730, AT1G31750, AT1G31760, AT1G31772, AT1G31780, AT1G31850, AT1G31875, AT1G31900,
AT1G31910, AT1G31935, AT1G31940, AT1G31950, AT1G31983, AT1G31990, AT1G32020, AT1G32030, AT1G32040, AT1G32045, AT1G32090, AT1G32110, AT1G32172, AT1G32190, AT1G32220, AT1G32250, AT1G32280, AT1G32337, AT1G32360, AT1G32390, AT1G32420, AT1G32460, AT1G32470, AT1G32520, AT1G32530,
AT1G32570, AT1G32585, AT1G32650, AT1G32670, AT1G32690, AT1G32700, AT1G32740, AT1G32780, AT1G32820, AT1G32860, AT1G32890, AT1G32920, AT1G32928, AT1G32930, AT1G32970, AT1G33030, AT1G33055, AT1G33070, AT1G33080, AT1G33100, AT1G33102, AT1G33110, AT1G33120, AT1G33160, AT1G33170,
AT1G33200, AT1G33230, AT1G33250, AT1G33260, AT1G33265, AT1G33300, AT1G33330, AT1G33340, AT1G33380, AT1G33420, AT1G33440, AT1G33450, AT1G33470, AT1G33475, AT1G33480, AT1G33510, AT1G33550, AT1G33600, AT1G33607, AT1G33612, AT1G33660, AT1G33680, AT1G33700, AT1G33709, AT1G33740,
AT1G33760, AT1G33770, AT1G33785, AT1G33790, AT1G33817, AT1G33835, AT1G33840, AT1G33860, AT1G33870, AT1G33880, AT1G33890, AT1G33900, AT1G33910, AT1G33930, AT1G33950, AT1G34010, AT1G34030, AT1G34047, AT1G34050, AT1G34060, AT1G34150, AT1G34160, AT1G34250, AT1G34270, AT1G34300,
AT1G34320, AT1G34360, AT1G34400, AT1G34405, AT1G34419, AT1G34420, AT1G34470, AT1G34500, AT1G34530, AT1G34545, AT1G34560, AT1G34575, AT1G34590, AT1G34640, AT1G34660, AT1G34680, AT1G34740, AT1G34750, AT1G34904, AT1G35143, AT1G35146, AT1G35170, AT1G35183, AT1G35190, AT1G35200,
AT1G35210, AT1G35220, AT1G35255, AT1G35270, AT1G35290, AT1G35300, AT1G35330, AT1G35333, AT1G35350, AT1G35365, AT1G35450, AT1G35461, AT1G35465, AT1G35480, AT1G35510, AT1G35513, AT1G35535, AT1G35537, AT1G35560, AT1G35570, AT1G35600, AT1G35625, AT1G35630, AT1G35660, AT1G35663,
AT1G35740, AT1G35745, AT1G35760, AT1G35780, AT1G35790, AT1G35820, AT1G35830, AT1G35840, AT1G35900, AT1G35920, AT1G35950, AT1G35960, AT1G35980, AT1G35990, AT1G36010, AT1G36020, AT1G36030, AT1G36035, AT1G36050, AT1G36060, AT1G36070, AT1G36078, AT1G36095, AT1G36100, AT1G36105,
AT1G36110, AT1G36140, AT1G36185, AT1G36190, AT1G36200, AT1G36210, AT1G36220, AT1G36225, AT1G36230, AT1G36240, AT1G36250, AT1G36280, AT1G36290, AT1G36310, AT1G36320, AT1G36350, AT1G36360, AT1G36380, AT1G36406, AT1G36420, AT1G36450, AT1G36480, AT1G36485, AT1G36490, AT1G36510,
AT1G36580, AT1G36620, AT1G36622, AT1G36630, AT1G36640, AT1G36650, AT1G36660, AT1G36670, AT1G36675, AT1G36680, AT1G36700, AT1G36710, AT1G36730, AT1G36732, AT1G36745, AT1G36763, AT1G36880, AT1G36890, AT1G36910, AT1G36920, AT1G36922, AT1G36927, AT1G36933, AT1G36936, AT1G36940,
AT1G36942, AT1G36950, AT1G36960, AT1G36970, AT1G36980, AT1G36990, AT1G37000, AT1G37020, AT1G37035, AT1G37037, AT1G37038, AT1G37057, AT1G37080, AT1G37113, AT1G37120, AT1G37867, AT1G37933, AT1G38140, AT1G38149, AT1G38185, AT1G38416, AT1G40089, AT1G40104, AT1G40470, AT1G41810,
AT1G41820, AT1G41825, AT1G41840, AT1G41855, AT1G41860, AT1G41870, AT1G42310, AT1G42350, AT1G42385, AT1G42390, AT1G42420, AT1G42430, AT1G42440, AT1G42450, AT1G42460, AT1G42470, AT1G42480, AT1G42490, AT1G42520, AT1G42525, AT1G42570, AT1G42580, AT1G42650, AT1G42700, AT1G42710,
AT1G42816, AT1G42852, AT1G42888, AT1G42924, AT1G42980, AT1G43000, AT1G43005, AT1G43010, AT1G43020, AT1G43030, AT1G43040, AT1G43120, AT1G43145, AT1G43150, AT1G43171, AT1G43245, AT1G43270, AT1G43280, AT1G43300, AT1G43310, AT1G43320, AT1G43330, AT1G43387, AT1G43570, AT1G43610,
AT1G43624, AT1G43660, AT1G43665, AT1G43666, AT1G43667, AT1G43675, AT1G43680, AT1G43690, AT1G43715, AT1G43720, AT1G43723, AT1G43724, AT1G43730, AT1G43760, AT1G43770, AT1G43777, AT1G43810, AT1G43820, AT1G43835, AT1G43845, AT1G43883, AT1G43897, AT1G43910, AT1G43920, AT1G43930,
AT1G43940, AT1G43980, AT1G43997, AT1G44000, AT1G44010, AT1G44020, AT1G44030, AT1G44040, AT1G44045, AT1G44075, AT1G44085, AT1G44120, AT1G44150, AT1G44160, AT1G44180, AT1G44191, AT1G44224, AT1G44286, AT1G44382, AT1G44510, AT1G44542, AT1G44608, AT1G44641, AT1G44674, AT1G44707,
AT1G44740, AT1G44760, AT1G44780, AT1G44790, AT1G44810, AT1G44820, AT1G44830, AT1G44835, AT1G44890, AT1G44920, AT1G44940, AT1G44990, AT1G45010, AT1G45030, AT1G45040, AT1G45120, AT1G45150, AT1G45160, AT1G45180, AT1G45207, AT1G45231, AT1G45256, AT1G45332, AT1G45688, AT1G46192,
AT1G46336, AT1G46552, AT1G46840, AT1G47271, AT1G47278, AT1G47280, AT1G47300, AT1G47310, AT1G47317, AT1G47330, AT1G47340, AT1G47360, AT1G47370, AT1G47380, AT1G47390, AT1G47395, AT1G47400, AT1G47405, AT1G47410, AT1G47435, AT1G47460, AT1G47470, AT1G47480, AT1G47495, AT1G47520,
AT1G47530, AT1G47570, AT1G47606, AT1G47625, AT1G47655, AT1G47670, AT1G47690, AT1G47705, AT1G47740, AT1G47765, AT1G47770, AT1G47780, AT1G47790, AT1G47810, AT1G47813, AT1G47830, AT1G47860, AT1G47880, AT1G47900, AT1G47910, AT1G47915, AT1G47930, AT1G47940, AT1G47970, AT1G47980,
AT1G48010, AT1G48040, AT1G48060, AT1G48080, AT1G48090, AT1G48100, AT1G48145, AT1G48150, AT1G48180, AT1G48195, AT1G48210, AT1G48220, AT1G48230, AT1G48290, AT1G48325, AT1G48330, AT1G48360, AT1G48390, AT1G48400, AT1G48422, AT1G48450, AT1G48510, AT1G48530, AT1G48570, AT1G48580,
AT1G48590, AT1G48598, AT1G48610, AT1G48625, AT1G48670, AT1G48730, AT1G48745, AT1G48750, AT1G48820, AT1G48830, AT1G48840, AT1G48870, AT1G48890, AT1G48900, AT1G48912, AT1G48970, AT1G48980, AT1G48990, AT1G49000, AT1G49010, AT1G49032, AT1G49050, AT1G49090, AT1G49110, AT1G49150,
AT1G49170, AT1G49200, AT1G49210, AT1G49220, AT1G49230, AT1G49250, AT1G49260, AT1G49310, AT1G49360, AT1G49370, AT1G49390, AT1G49405, AT1G49420, AT1G49440, AT1G49460, AT1G49470, AT1G49475, AT1G49490, AT1G49500, AT1G49520, AT1G49560, AT1G49570, AT1G49580, AT1G49590, AT1G49610,
AT1G49740, AT1G49750, AT1G49790, AT1G49800, AT1G49830, AT1G49850, AT1G49900, AT1G49920, AT1G49930, AT1G49960, AT1G49980, AT1G49990, AT1G50000, AT1G50020, AT1G50040, AT1G50060, AT1G50080, AT1G50100, AT1G50110, AT1G50120, AT1G50130, AT1G50140, AT1G50325, AT1G50330, AT1G50380,
AT1G50390, AT1G50400, AT1G50410, AT1G50450, AT1G50470, AT1G50570, AT1G50590, AT1G50603, AT1G50630, AT1G50650, AT1G50660, AT1G50670, AT1G50691, AT1G50730, AT1G50732, AT1G50750, AT1G50760, AT1G50800, AT1G50820, AT1G50830, AT1G50870, AT1G50880, AT1G50920, AT1G50930, AT1G50950,
AT1G50954, AT1G50970, AT1G50980, AT1G51035, AT1G51040, AT1G51050, AT1G51080, AT1G51110, AT1G51130, AT1G51160, AT1G51172, AT1G51175, AT1G51200, AT1G51230, AT1G51240, AT1G51300, AT1G51310, AT1G51320, AT1G51330, AT1G51340, AT1G51350, AT1G51355, AT1G51380, AT1G51400, AT1G51405,
AT1G51410, AT1G51520, AT1G51530, AT1G51538, AT1G51570, AT1G51620, AT1G51645, AT1G51670, AT1G51720, AT1G51745, AT1G51750, AT1G51790, AT1G51802, AT1G51805, AT1G51820, AT1G51830, AT1G51870, AT1G51890, AT1G51930, AT1G51970, AT1G51980, AT1G52090, AT1G52110, AT1G52120, AT1G52140,
AT1G52155, AT1G52180, AT1G52190, AT1G52191, AT1G52211, AT1G52300, AT1G52310, AT1G52315, AT1G52320, AT1G52342, AT1G52350, AT1G52370, AT1G52415, AT1G52450, AT1G52460, AT1G52470, AT1G52490, AT1G52540, AT1G52560, AT1G52565, AT1G52600, AT1G52610, AT1G52615, AT1G52630, AT1G52695,
AT1G52696, AT1G52700, AT1G52710, AT1G52730, AT1G52750, AT1G52820, AT1G52825, AT1G52857, AT1G52900, AT1G52950, AT1G52990, AT1G53023, AT1G53035, AT1G53039, AT1G53040, AT1G53050, AT1G53060, AT1G53070, AT1G53100, AT1G53163, AT1G53180, AT1G53190, AT1G53210, AT1G53220, AT1G53265,
AT1G53282, AT1G53285, AT1G53290, AT1G53330, AT1G53345, AT1G53350, AT1G53366, AT1G53370, AT1G53380, AT1G53400, AT1G53410, AT1G53430, AT1G53440, AT1G53460, AT1G53560, AT1G53610, AT1G53620, AT1G53625, AT1G53633, AT1G53635, AT1G53640, AT1G53645, AT1G53660, AT1G53705, AT1G53785,
AT1G53800, AT1G53801, AT1G53820, AT1G53860, AT1G53935, AT1G53950, AT1G53980, AT1G54010, AT1G54020, AT1G54070, AT1G54095, AT1G54120, AT1G54200, AT1G54217, AT1G54220, AT1G54240, AT1G54310, AT1G54410, AT1G54430, AT1G54440, AT1G54450, AT1G54460, AT1G54550, AT1G54600, AT1G54620,
AT1G54650, AT1G54660, AT1G54700, AT1G54720, AT1G54740, AT1G54750, AT1G54775, AT1G54790, AT1G54820, AT1G54840, AT1G54860, AT1G54880, AT1G54890, AT1G54905, AT1G54950, AT1G54955, AT1G54980, AT1G55050, AT1G55070, AT1G55100, AT1G55170, AT1G55200, AT1G55207, AT1G55210, AT1G55220,
AT1G55221, AT1G55260, AT1G55265, AT1G55270, AT1G55340, AT1G55360, AT1G55380, AT1G55400, AT1G55430, AT1G55470, AT1G55475, AT1G55525, AT1G55530, AT1G55550, AT1G55590, AT1G55615, AT1G55650, AT1G55680, AT1G55690, AT1G55700, AT1G55710, AT1G55750, AT1G55800, AT1G55820, AT1G55830,
AT1G55840, AT1G55928, AT1G55950, AT1G55960, AT1G55964, AT1G56020, AT1G56030, AT1G56130, AT1G56140, AT1G56150, AT1G56210, AT1G56220, AT1G56230, AT1G56242, AT1G56320, AT1G56390, AT1G56400, AT1G56415, AT1G56418, AT1G56423, AT1G56460, AT1G56480, AT1G56490, AT1G56500, AT1G56530,
AT1G56553, AT1G56610, AT1G56612, AT1G56620, AT1G56630, AT1G56640, AT1G56660, AT1G56670, AT1G56680, AT1G56700, AT1G57530, AT1G57550, AT1G57600, AT1G57610, AT1G57650, AT1G57660, AT1G57670, AT1G57690, AT1G57700, AT1G57710, AT1G57720, AT1G57760, AT1G57765, AT1G57770, AT1G57775,
AT1G57777, AT1G57780, AT1G57790, AT1G57810, AT1G57840, AT1G57850, AT1G57860, AT1G58007, AT1G58010, AT1G58025, AT1G58037, AT1G58040, AT1G58050, AT1G58055, AT1G58070, AT1G58090, AT1G58110, AT1G58120, AT1G58122, AT1G58130, AT1G58170, AT1G58235, AT1G58242, AT1G58248, AT1G58265,
AT1G58320, AT1G58390, AT1G58400, AT1G58410, AT1G58420, AT1G58460, AT1G58561, AT1G58590, AT1G59453, AT1G59535, AT1G59550, AT1G59630, AT1G59660, AT1G59675, AT1G59710, AT1G59722, AT1G59725, AT1G59740, AT1G59780, AT1G59790, AT1G59800, AT1G59885, AT1G59970, AT1G60010, AT1G60060,
AT1G60070, AT1G60080, AT1G60095, AT1G60110, AT1G60120, AT1G60130, AT1G60150, AT1G60160, AT1G60230, AT1G60300, AT1G60310, AT1G60320, AT1G60520, AT1G60590, AT1G60610, AT1G60640, AT1G60670, AT1G60680, AT1G60690, AT1G60783, AT1G60820, AT1G60835, AT1G60890, AT1G60900, AT1G60970,
AT1G60990, AT1G60995, AT1G61000, AT1G61060, AT1G61065, AT1G61080, AT1G61090, AT1G61093, AT1G61097, AT1G61105, AT1G61160, AT1G61165, AT1G61170, AT1G61180, AT1G61230, AT1G61240, AT1G61255, AT1G61260, AT1G61270, AT1G61320, AT1G61350, AT1G61353, AT1G61360, AT1G61370, AT1G61390,
AT1G61420, AT1G61470, AT1G61500, AT1G61550, AT1G61575, AT1G61600, AT1G61620, AT1G61650, AT1G61660, AT1G61667, AT1G61710, AT1G61730, AT1G61740, AT1G61750, AT1G61760, AT1G61795, AT1G61840, AT1G61850, AT1G61860, AT1G61890, AT1G61900, AT1G61910, AT1G61920, AT1G61930, AT1G61980,
AT1G62030, AT1G62045, AT1G62050, AT1G62070, AT1G62085, AT1G62095, AT1G62120, AT1G62130, AT1G62170, AT1G62181, AT1G62210, AT1G62225, AT1G62250, AT1G62270, AT1G62290, AT1G62301, AT1G62305, AT1G62310, AT1G62320, AT1G62330, AT1G62370, AT1G62410, AT1G62420, AT1G62421, AT1G62422,
AT1G62450, AT1G62480, AT1G62490, AT1G62500, AT1G62510, AT1G62520, AT1G62530, AT1G62550, AT1G62650, AT1G62660, AT1G62766, AT1G62770, AT1G62790, AT1G62840, AT1G62850, AT1G62863, AT1G62870, AT1G62880, AT1G62950, AT1G62970, AT1G62975, AT1G63010, AT1G63040, AT1G63060, AT1G63080,
AT1G63100, AT1G63105, AT1G63110, AT1G63140, AT1G63170, AT1G63200, AT1G63205, AT1G63206, AT1G63220, AT1G63230, AT1G63240, AT1G63290, AT1G63295, AT1G63300, AT1G63340, AT1G63410, AT1G63420, AT1G63430, AT1G63470, AT1G63480, AT1G63490, AT1G63510, AT1G63520, AT1G63540, AT1G63570,
AT1G63580, AT1G63660, AT1G63720, AT1G63730, AT1G63740, AT1G63750, AT1G63770, AT1G63810, AT1G63820, AT1G63835, AT1G63840, AT1G63850, AT1G63855, AT1G63870, AT1G63920, AT1G63950, AT1G63960, AT1G64035, AT1G64050, AT1G64065, AT1G64100, AT1G64140, AT1G64142, AT1G64150, AT1G64180
